Mta2
Mus musculus, miEAA, TransmiR Transcription factors precursor

microRNAs (178):
mmu-let-7i mmu-mir-101c mmu-mir-103-1 mmu-mir-106b mmu-mir-107 mmu-mir-1190 mmu-mir-1199 mmu-mir-12180 mmu-mir-12193 mmu-mir-12202 mmu-mir-128-2 mmu-mir-1306 mmu-mir-142a mmu-mir-148a mmu-mir-150 mmu-mir-151 mmu-mir-1843a mmu-mir-186 mmu-mir-1893 mmu-mir-1898 mmu-mir-1927 mmu-mir-1929 mmu-mir-1931 mmu-mir-1936 mmu-mir-1945
mmu-mir-1946b mmu-mir-1950 mmu-mir-1960 mmu-mir-1966 mmu-mir-1967 mmu-mir-207 mmu-mir-23b mmu-mir-24-1 mmu-mir-25 mmu-mir-26a-2 mmu-mir-26b mmu-mir-27b mmu-mir-3061 mmu-mir-3064 mmu-mir-3075 mmu-mir-3076 mmu-mir-3088 mmu-mir-3098 mmu-mir-3101 mmu-mir-3102 mmu-mir-3103 mmu-mir-3112 mmu-mir-32 mmu-mir-331 mmu-mir-342
mmu-mir-3473e mmu-mir-3473f mmu-mir-350 mmu-mir-3569 mmu-mir-3618 mmu-mir-3968 mmu-mir-455 mmu-mir-466q mmu-mir-491 mmu-mir-497b mmu-mir-5098 mmu-mir-5104b mmu-mir-5114 mmu-mir-5123 mmu-mir-5125 mmu-mir-5130 mmu-mir-5131 mmu-mir-5135 mmu-mir-546 mmu-mir-5618 mmu-mir-5619 mmu-mir-5620 mmu-mir-6236 mmu-mir-6387 mmu-mir-6391
mmu-mir-6399 mmu-mir-6418 mmu-mir-6516 mmu-mir-652 mmu-mir-6538 mmu-mir-6546 mmu-mir-6769b mmu-mir-688 mmu-mir-6896 mmu-mir-6897 mmu-mir-6898 mmu-mir-6905 mmu-mir-6908 mmu-mir-6911 mmu-mir-6912 mmu-mir-6916 mmu-mir-6921 mmu-mir-6922 mmu-mir-6924 mmu-mir-6928 mmu-mir-6931 mmu-mir-6932 mmu-mir-6934 mmu-mir-6936 mmu-mir-6943
mmu-mir-6950 mmu-mir-6951 mmu-mir-6952 mmu-mir-6955 mmu-mir-6957 mmu-mir-6958 mmu-mir-6959 mmu-mir-6964 mmu-mir-6967-2 mmu-mir-6968 mmu-mir-697 mmu-mir-6973b mmu-mir-6976 mmu-mir-6979 mmu-mir-6982 mmu-mir-6997 mmu-mir-6998 mmu-mir-6999 mmu-mir-7003 mmu-mir-7005 mmu-mir-7007 mmu-mir-7012 mmu-mir-7013 mmu-mir-7015 mmu-mir-7016
mmu-mir-7021 mmu-mir-7023 mmu-mir-7024 mmu-mir-7026 mmu-mir-7027 mmu-mir-7028 mmu-mir-7036a mmu-mir-7036b mmu-mir-7037 mmu-mir-704 mmu-mir-7042 mmu-mir-7043 mmu-mir-7049 mmu-mir-7058 mmu-mir-7061 mmu-mir-7064 mmu-mir-7068 mmu-mir-7075 mmu-mir-7079 mmu-mir-7088 mmu-mir-7090 mmu-mir-719 mmu-mir-721 mmu-mir-7212 mmu-mir-7213
mmu-mir-7220 mmu-mir-7243 mmu-mir-7578 mmu-mir-762 mmu-mir-763 mmu-mir-7650 mmu-mir-7656 mmu-mir-7663 mmu-mir-7669 mmu-mir-7671 mmu-mir-7672 mmu-mir-7674 mmu-mir-7675 mmu-mir-7677 mmu-mir-7687 mmu-mir-804 mmu-mir-8092 mmu-mir-8095 mmu-mir-8099-1 mmu-mir-8104 mmu-mir-8112 mmu-mir-8113 mmu-mir-8114 mmu-mir-8119 mmu-mir-9-3
mmu-mir-93 mmu-mir-9718 mmu-mir-9b-3
